Organism: Homo sapiens
Source: miEAA, GO Annotations indirect mature

microRNAs (36):
hsa-miR-4724-3p, hsa-miR-30b-5p, hsa-miR-5047, hsa-miR-5590-3p, hsa-miR-5011-5p, hsa-miR-4660, hsa-miR-153-5p, hsa-miR-579-3p, hsa-miR-6833-3p, hsa-miR-6782-3p, hsa-miR-580-3p, hsa-miR-6507-5p, hsa-miR-7156-3p, hsa-miR-5696, hsa-miR-1277-5p, hsa-miR-3133, hsa-miR-507, hsa-miR-142-5p, hsa-miR-340-5p, hsa-miR-6516-5p, hsa-miR-3163, hsa-miR-4768-5p, hsa-miR-3680-3p, hsa-miR-1301-3p, hsa-miR-130b-5p,
hsa-miR-557, hsa-miR-145-3p, hsa-miR-410-3p, hsa-miR-190a-3p, hsa-miR-2681-5p, hsa-miR-664b-3p, hsa-miR-186-5p, hsa-miR-5692a, hsa-miR-450b-5p, hsa-miR-1250-3p, hsa-miR-335-3p

microRNA set: phytosphingosine biosynthetic process (GO:0071602)
